Organism: Homo sapiens
Source: ChEA3, literature ChIP-seq library
Content: genes bound by the factor in one published ChIP-seq study

Putative targets (850):
AARSD1, ABCC12, ABCC3, ABHD2, ABI1, ABT1, ACAA1, ACHE, ACOT11, ACOT8, ACP7, ACSL1, ACTB, ACTL7B, ACTN1, ACTN4, ACTR3, ACYP2, ADAMTS20, ADARB1, ADCY9, ADM, AJAP1, ALG9, ALKBH5,
ANGPTL2, ANKRD42, ANKRD46, ANXA1, ANXA2, ANXA3, ANXA5, AP1M1, APBB2, APIP, APTX, ARC, ARF4, ARFIP1, ARHGAP12, ARHGEF1, ARL6, ATAD2B, ATF7IP, ATG14, ATM, ATP23, ATP2B4, ATP5PD, AZIN1,
B3GAT3, B3GNT6, B4GALT1, BACH2, BAG6, BATF2, BBIP1, BBS4, BCAR1, BCL2L14, BEND5, BICDL3P, BLM, BLNK, BLZF1, BOD1L1, BPGM, BRINP1, BRINP2, BTBD2, BTD, BTG1, BUD31, CA12, CAB39,
CACYBP, CADM2, CALR3, CAMK1G, CAMSAP1, CAP1, CAPN2, CAPN8, CASZ1, CBLB, CBR4, CCBE1, CCDC126, CCDC3, CCDC47, CCL21, CCN2, CCN4, CD164, CD2BP2, CD44, CD93, CDC42EP3, CDCA7, CDCA7L,
CDH18, CDH22, CDH23, CDH3, CDK7, CDKL3, CEBPB, CELF3, CELSR3, CENPV, CERS5, CFAP36, CFAP57, CGGBP1, CHAC2, CHCHD5, CHGB, CHMP5, CHORDC1, CHUK, CHURC1, CIZ1, CLPX, CMC1, CMTM3,
CNNM4, CNTNAP4, COG1, COG3, COG4, COL23A1, COPB2, COPG1, COPS7A, COQ10B, COQ2, CORO1C, COX10, COX20, COX6A1, COX7A2, CPD, CSGALNACT1, CSNK1D, CSNK2B, CTDSP1, CTNNB1, CTNNBIP1, CTTNBP2NL, CTU1,
CUL2, CWF19L2, CXCL8, CYFIP1, CYP24A1, CYRIB, DAD1, DAPK3, DCHS2, DCLK2, DCP1B, DCSTAMP, DCTN5, DCUN1D5, DDI1, DDOST, DDX21, DDX27, DDX39B, DDX60L, DENND10P1, DGUOK, DHRS7B, DHX34, DISC2,
DIXDC1, DLGAP1-AS1, DNAAF5, DNAJB6, DNAJB9, DOCK2, DPF3, DTX1, DUSP5, DYNC1I2, DYNC2LI1, EDN1, EEA1, EEF1B2, EFNB2, EGFL6, EGR1, EGR2, EGR3, EHHADH, EIF1AD, EIF2A, EIF2B2, EIF3H, EIF3L,
EIF6, ELAC2, EMC4, EME1, EMG1, ENAH, EPB41, EPB41L4B, EPPK1, ERMP1, ERP27, ERRFI1, ETS2, F11R, FAM133B, FAM168B, FAM32A, FAM3A, FANCM, FASN, FBXO15, FBXO3, FBXO38, FBXO46, FBXO7,
FBXW10B, FCAMR, FCF1, FDPS, FGF14, FHOD3, FIBIN, FLNA, FLNB, FOXJ2, FOXO3, FOXP4, FRRS1, GABARAPL2, GALC, GARRE1, GATAD1, GATAD2A, GEN1, GFRA1, GGA1, GIN1, GIPC2, GLS, GLYCTK,
GNGT2, GOLGA7, GON4L, GPAT3, GPATCH11, GPATCH4, GPM6A, GPR142, GPR157, GPR39, GRK2, GRPEL2, GRWD1, H2BC12, HARS2, HAS2, HAS3, HAT1, HDAC11, HELQ, HEXIM1, HIF1A, HINT3, HNRNPL, HOMER1,
HPS1, HYPK, IER2, IER3IP1, IFNGR2, IFT70B, IGFBP7, IL12A, IL15, IL24, ING2, ING4, INO80D, INPP4B, IPO4, IQGAP1, IRF3, IRS1, ISY1, ISYNA1, ITGAV, ITGB1BP1, ITPRIP, IYD, JADE1,
JAG1, JARID2, JUN, JUNB, KAZN, KCNB1, KCNJ16, KCNK1, KCNK9, KCNN1, KCTD10, KCTD16, KCTD20, KDM3A, KDM5C, KHDC4, KIAA2013, KIF26B, KIFC1, KLF12, KLF6, KLHDC4, KLHL20, KLHL28, KLHL38,
KRT81, KRTAP5-1, KYAT1, LAMB3, LARS2, LCP2, LDLR, LENG8, LHFPL7, LIMA1, LINC-PINT, LINC00173, LINC00339, LITAF, LNX1, LPGAT1, LRP10, LRP3, LRRC1, LRRC17, LRRC8B, LSM8, LYRM7, MAD2L1BP, MAFB,
MAGED1, MAGOH, MAK16, MALAT1, MAML1, MAML2, MAN1A2, MAN2C1, MAP10, MAP3K13, MAP3K14, MAP3K7, MAPK4, MAPRE3, MARS1, MATN1, MBOAT7, MCL1, MDH2, MDM4, MEAK7, MED11, MED13L, MED17, MED18,
MED19, MED29, MED8, MED9, MEGF8, MEIS1, MET, METTL14, MEX3B, MEX3C, MFN1, MIA3, MIAT, MICAL2, MICALL1, MIOS, MLEC, MMADHC, MOB3C, MON1B, MORC3, MOSPD3, MPDU1, MPZL3, MRPL10,
MRPL24, MRPL54, MRPS12, MRPS14, MRPS18B, MRPS21, MRPS22, MRPS23, MSN, MSRB3, MSX2, MTARC2, MTFR2, MTMR4, MTR, MTRF1L, MUL1, MUS81, MVB12A, MX1, MYL12A, MYL6, MYO10, MYO5C, MYOF,
MYRIP, MYSM1, MZF1, NAGK, NCSTN, NDUFA13, NDUFAF1, NDUFC1, NDUFS5, NEDD4, NEK6, NELFE, NES, NEUROG3, NFATC2, NGDN, NGFR, NGRN, NICN1, NIF3L1, NINJ1, NIP7, NLK, NPAS2, NPPB,
NR1H2, NR2C1, NR3C2, NRCAM, NRP2, NRSN1, NSMCE1, NSUN2, NT5DC3, NTSR1, NUCB2, NUDT21, NUDT5, NUP35, ODAD4, ODC1, ODF2, OFD1, OGFOD2, OGG1, OLFM1, ORC4, ORM1, OSGEPL1, OSGIN2,
OSTCP1, OTC, OTOR, OXR1, P3H1, PAIP2, PANK3, PAPLN, PARN, PARP1, PARP3, PAXIP1, PCA3, PCDH15, PCGF1, PCM1, PDCD11, PDE4DIP, PDGFC, PDLIM4, PDLIM5, PELI2, PER2, PERP, PFDN1,
PFN1, PGBD4, PGM3, PHF23, PHF5A, PHLDB1, PHLPP1, PIGB, PIH1D1, PIK3C2A, PIK3R1, PKIA, PLB1, PLCD3, PLD5, PLEKHA2, PLEKHG2, PLEKHG3, PLEKHG6, PLOD1, PLOD3, PLP2, PLXDC2, PLXNB2, PMF1,
PMS2CL, PMS2P3, PNN, POGZ, POLQ, POLR2K, PPA1, PPARGC1A, PPIF, PPIL1, PPL, PPME1, PPP1R2C, PPP2R1A, PPP4R2, PRICKLE2, PRKCSH, PRL, PRPF18, PRSS22, PSMB1, PSMB3, PSMB4, PSMC5, PSMD8,
PSME4, PTBP2, PTER, PTGS2, PTN, PTPA, PTPN3, PTPRC, PYGB, PYM1, RAB11A, RAB11B, RAB40AL, RAB43, RACK1, RAD50, RAMAC, RAPGEF6, RARB, RBM22, RBM8A, RBP2, RFC4, RGMA, RGS4,
RGS7, RIN3, RIPK2, RND3, RNF144A, RNF167, RNF181, RNF20, RNF216, RNGTT, RORB, RORC, RPF2, RPL13AP20, RPL19, RPL24, RPL26, RPL27, RPL27A, RPL30, RPL32, RPL34, RPL37, RPL37A, RPL6,
RPL7L1, RPRML, RPS14, RPS18, RPS19, RPS19BP1, RPS27A, RPS6, RPS6KA4, RRAS2, RSPH3, RSPO2, RSU1, RTN2, RWDD2B, SAP30BP, SCAND1, SCAND2P, SCNM1, SCO1, SCYL3, SDCBP2, SDF2, SEC14L1, SEC24C,
SEMA3E, SERPINE1, SERPINH1, SERTAD1, SF3A3, SFI1, SFTA1P, SHC1, SIGLEC15, SIX3, SLC13A4, SLC25A18, SLC25A32, SLC25A46, SLC27A6, SLC2A10, SLC35A4, SLC35A5, SLC38A10, SLC39A9, SLC44A3, SLC4A7, SLC7A1, SLCO4A1, SMARCAD1,
SMNDC1, SMYD2, SND1, SNIP1, SNORA3B, SNRPB2, SNRPC, SNRPE, SNRPG, SNX18, SNX19, SNX31, SORL1, SOWAHB, SPG11, SRF, SRFBP1, SRSF4, SRSF5, SRSF8, SSBP1, SST, ST3GAL4, STAC2, STK10,
STK11IP, STK38L, STYXL2, SUN2, SV2B, SYF2, SYT2, SYT5, TACC1, TADA3, TAF1A, TAF7, TARS1, TBC1D17, TBC1D22A, TBCE, TBX15, TBX3, TCF12, TCF7, TCP1, TERC, TEX261, TFAP4, TFCP2L1,
TGFA, THAP5, THBS1, THG1L, THRB, THUMPD3, TIMM10, TIMP2, TIPRL, TK2, TLCD5, TLE4, TLE6, TM9SF2, TMBIM6, TMCC3, TMCO5A, TMEM128, TMEM184C, TMEM44, TMEM67, TMPPE, TMTC4, TMX1, TNFAIP3,
TNFSF18, TNK2, TNKS2, TNPO3, TNR, TNXB, TOMM40L, TOP3A, TP53RK, TPCN1, TPD52L2, TPRKB, TPT1P8, TPX2, TRA2B, TRAPPC2B, TRAPPC6B, TRAPPC9, TRIM15, TRIM8, TRMT112, TRMT13, TSG101, TSLIG1, TSPAN3,
TSPAN6, TSPAN9, TSR1, TSSC4, TTC1, TTC32, TTC7B, TUFT1, U2AF2, UBALD1, UBE2V1, UBL7, UBLCP1, UBOX5, UBTD2, UBXN2B, UBXN8, UFC1, UFM1, UGT1A1, ULK4, UQCRFS1, UQCRH, USE1, USF1,
USP36, UTP18, UTP3, UVRAG, VDAC3, VGLL3, VMP1, VPS33B, VPS41, WAC, WDR55, WDR5B, WNK1, WRAP53, WWTR1, XAB2, XRCC4, XRCC5, YBX1, YIPF6, YKT6, YWHAZ, ZBTB4, ZBTB7B, ZC3H13,
ZDHHC14, ZFHX3, ZFP36L2, ZFP57, ZFYVE16, ZIC5, ZKSCAN3, ZKSCAN8P1, ZMPSTE24, ZMYND8, ZNF12, ZNF121, ZNF175, ZNF184, ZNF197, ZNF205-AS1, ZNF214, ZNF226, ZNF227, ZNF230, ZNF252P, ZNF321P, ZNF384, ZNF394, ZNF408,
ZNF45, ZNF490, ZNF516, ZNF543, ZNF548, ZNF557, ZNF562, ZNF585A, ZNF585B, ZNF586, ZNF599, ZNF679, ZNF684, ZNF696, ZNF780A, ZNF791, ZNF839, ZNF84, ZNRF4, ZRANB2, ZSCAN16, ZSCAN22, ZSCAN32, ZSCAN9, ZSWIM7

Experiment (factor, PMID, method, cell type, species): ELK1 22589737 CHIPSEQ MCF10A HUMAN
